Organism: Homo sapiens
Source: miEAA, NPInter mature

microRNAs (16):
hsa-miR-515-3p hsa-miR-942-5p hsa-miR-4309 hsa-miR-2276-3p hsa-miR-367-3p hsa-miR-924 hsa-miR-4294 hsa-miR-650 hsa-miR-331-3p hsa-miR-1976 hsa-miR-3198 hsa-miR-4279 hsa-miR-4284 hsa-miR-767-3p hsa-miR-205-3p hsa-miR-431-3p

microRNA set: CAMK2G
